GeneRIF Biological Term Annotations
Organism: Homo sapiens
Source: Harmonizome
Statements describing functions of genes distilled from biomedical publications

slc2a5: KHK, SLC2A2, SLC2A5
  solute carrier family 2 (facilitated glucose/fructose transporter), member 5.  (NCBI Entrez Gene Database, 6518)
tacstd2: CCND1, MIR125B1, S100A2, TACSTD2, TGFB1, TP63
  tumor-associated calcium signal transducer 2. This intronless gene encodes a carcinoma-associated antigen. This antigen is a cell surface receptor that transduces calcium signals. Mutations of this gene have been associated with gelatinous drop-like corneal dystrophy.[provided by RefSeq, Dec 2009] (NCBI Entrez Gene Database, 4070)
x11: APBA1, APBA2, APP, STXBP1
neu2: NEU2, NEU4
prex2: PREX2, PTEN
  phosphatidylinositol-3,4,5-trisphosphate-dependent Rac exchange factor 2.  (NCBI Entrez Gene Database, 80243)
cmetaktnotch3: HGF, MET, NOTCH3
utf1: CDKN1B, UTF1
  undifferentiated embryonic cell transcription factor 1.  (NCBI Entrez Gene Database, 8433)
chemerinrarres2: ITLN1, RARRES2
sf3a60: SF1, SF3A1, SF3A2, SF3A3
eif1ax: EIF1AX, SF3B1
  eukaryotic translation initiation factor 1A, X-linked. This gene encodes an essential eukaryotic translation initiation factor. The protein is required for the binding of the 43S complex (a 40S subunit, eIF2/GTP/Met-tRNAi and eIF3) to the 5' end of capped RNA. [provided by RefSeq, Jul 2008] (NCBI Entrez Gene Database, 1964)
zfp36: KLF2, TSC22D3, ZFP36, ZFP36L1, ZFP36L2
  ZFP36 ring finger protein.  (NCBI Entrez Gene Database, 7538)
antiopn1lw: OPN1LW, OPN1MW2
brcc: BRCA1, BRCA2
arih2: ARIH2, HOXA10, PABPN1
  ariadne RBR E3 ubiquitin protein ligase 2.  (NCBI Entrez Gene Database, 10425)
kif17: APC, KIF17, KIFC1, MAPRE1
  kinesin family member 17.  (NCBI Entrez Gene Database, 57576)
ls180: CYP3A4, GAL3ST3, ITGB1
cgb7: CGB7, TP53
doa: CLK2, OPA1, OPA3
ifi35: RIGI, IFI35
  interferon-induced protein 35.  (NCBI Entrez Gene Database, 3430)
stbd1: GABARAPL1, STBD1
  starch binding domain 1.  (NCBI Entrez Gene Database, 8987)
fam83h: ENAM, SACK1H
  family with sequence similarity 83, member H. The protein encoded by this gene plays an important role in the structural development and calcification of tooth enamel. Defects in this gene are a cause of amelogenesis imperfecta type 3 (AI3). [provided by RefSeq, Mar 2010] (NCBI Entrez Gene Database, 286077)
betahsd1: HSD11B1, HSD11B2, HSD17B1, NOS3
standstill: RYR2, SCN5A
gabarapl1: ATG4D, CASP3, GABARAPL1, HSP90AA1, MAPK15, STBD1
  GABA(A) receptor-associated protein like 1.  (NCBI Entrez Gene Database, 23710)
st3gal5: CD9, ST3GAL5, ST8SIA4
gpat3: GPAT4, GPAT3
znf326: CCAR2, ZNF326
  zinc finger protein 326.  (NCBI Entrez Gene Database, 284695)
tfrindependent: TF, TFR2, TFRC
p446l: GCK, GCKR
antibodydrug: CD37, ERBB2
